Organism: Mus musculus
Source: Gene Ontology annotations
Aspect: molecular function
Evidence codes: IBA biological aspect of ancestor; IDA direct assay; IEA electronic annotation; ISO sequence orthology

Genes annotated directly (3):
- Lig4: enables, IDA PMID:15194694; IEA; IBA; ISO
- Lig1: enables, IEA; IBA
- Lig3: enables, IEA; IBA; ISO

GO term: DNA ligase (ATP) activity
Catalysis of the reaction: ATP + deoxyribonucleotide(n) + deoxyribonucleotide(m) = AMP + diphosphate + deoxyribonucleotide(n+m).
Identifier: GO:0003910
Parent terms: is a DNA ligase activity
